Organism: Bos taurus
Source: Gene Ontology annotations
Aspect: biological process
Evidence codes: IEA electronic annotation

Genes annotated directly (1):
- ALOX5 (arachidonate 5-lipoxygenase): involved in, IEA

Further genes annotated to more specific terms (4):
EXTL3, STAT3, IL17A, GRN

GO term: regulation of inflammatory response to wounding
Any process that modulates the frequency, rate or extent of the inflammatory response to wounding.
Identifier: GO:0106014
Parent terms: is a regulation of inflammatory response; is a regulation of response to wounding
Regulates: regulates inflammatory response to wounding
Child terms with annotated genes: negative regulation of inflammatory response to wounding (3); positive regulation of inflammatory response to wounding (1)
